Organism: Homo sapiens
Source: Enrichr library Rare Diseases AutoRIF ARCHS4 Predictions
Set type: genes associated with a disease
Resource: https://amp.pharm.mssm.edu/geneshot/

Genes (200):
ABCC1, ABL1, ACIN1, ACTN1, ACTN4, AHNAK, AKT1, ANAPC2, ANKRD52, AP3D1, ARAP1, ARHGEF11, ARHGEF18, ARHGEF2, ATP8B2, ATXN2L, ATXN7L3, AXIN1, BCL9L, BLTP2, CAD, CALR, CAPN15, CAPN2, CARM1,
CDC42BPB, CENPB, CHPF2, CIC, CLCN7, CMTR1, CNOT1, CNOT3, CSNK1G2, CYFIP1, DCAF15, DHX37, DNM2, ECE1, EHBP1L1, EIF3B, EIF4G1, ELF4, ERF, ESYT1, ESYT2, EVC, FAM120A, FBRS, FBXL19,
FLII, FURIN, GAK, GALNT2, GANAB, GATAD2A, GBF1, GCN1, GNAI2, GTF3C1, HCFC1, HDAC7, HDLBP, HNRNPL, HNRNPUL1, HTT, HUWE1, IGF2R, INCENP, INF2, INPPL1, INTS1, ISY1-RAB43, KDM5C, KHSRP,
KIRREL1, KLF16, KMT2D, LAMC1, LAMP1, LASP1, LMNA, LMNB2, LRP1, LRP10, LRRC59, MAML1, MAPKAP1, MAPKAPK2, MED15, MGAT1, MGAT4B, MGAT5, MINK1, MMP14, MOGS, MPRIP, MRC2, MSN, MTOR,
MYH9, MYO1C, MYO9B, MYOF, NACC1, NCOR2, NDST1, NELFB, NFE2L1, NIBAN2, NOP9, NOTCH2, NPLOC4, PACS1, PACSIN2, PBX2, PCNX3, PHRF1, PICALM, PIEZO1, PKD1P1, PKM, PKN1, PLCB3, PLEC,
PLXNB2, PNPLA6, POLR2A, PPP6R1, PRKCSH, PRPF8, PRR12, PRRC2A, PTBP1, PTPN23, PXN, RAB35, RAPGEF1, REXO1, RP11-958N24.1, RPS6KA4, RPTOR, SART1, SBF1, SBNO2, SCAF1, SDF4, SEC16A, SEC61A1, SELENON,
SENP3, SEPTIN9, SERPINH1, SF1, SH3BP5L, SHC1, SKI, SLC12A4, SLC38A10, SLC4A2, SLC6A6, SMG5, SP1, SRCAP, SRF, SRRM2, STRN4, SUPT6H, SZRD1, TAOK2, TBC1D2B, TCF20, TFE3, TGFB1, TIMP2,
TKT, TLN1, TMEM259, TPM4, TRAF7, TRAPPC10, TRIM28, TRIO, TRIP12, TRRAP, TSPAN17, U2AF2, UBE3C, UBR4, UPF1, VCL, WDR1, WDR81, XAB2, YBX1, ZC3H7B, ZDHHC5, ZDHHC7, ZNF865, ZYX

Set: Frontometaphyseal dysplasia
